Organism: Homo sapiens
Source: Enrichr library Enrichr Users Contributed Lists 2020
Set type: gene lists contributed by users
Resource: https://maayanlab.cloud/Enrichr

Genes (122):
SRPK1, CEP290, MTA3, HMG20A, SNW1, DYNLL1, CEP63, RINT1, DNAJC2, SLC9A1, KAT2A, ATXN1, APP, LRRK2, ATF2, HSPB1, SF3B4, PPP1CA, SSX2IP, CEP128, NOTCH3, HNRNPU, KLC1, HIC1, SMARCD1,
CHD4, KPNA1, JUN, ACTR5, SOD1, KLC2, MTA1, CSNK2A3, SMAD9, HDAC1, TADA3, TMEM17, UBQLN4, MLH1, RAD50, PTPRS, HSPA8, SIRT1, ESR1, USP7, YWHAG, AR, WWP2, RBPJ, KAT2B,
XRCC4, ADAMTS8, NPM1, HDAC2, CCDC85B, PLEKHO1, SRPK2, PLK1, LNX1, OFD1, STAG1, SMARCA4, PRPF8, RAP1B, KDM1A, MOB4, SNRPA, MBD2, TRIM37, MAGEB18, TP53, RAP1BL, GATAD2B, ARL6IP4, CTNNB1,
PARK7, EP300, PPIA, CSPP1, GNL3, KIF5A, GOLGA2, MSL2, YWHAB, RBBP4, GSK3B, KRT33A, MTA2, PTPRN, MBD3, CHD3, GRB2, STAT3, SF3B1, MAPK6, SYNCRIP, KLC3, MADD, HSPD1, U2AF2,
SNX19, MDM2, CSNK2A1, PHF14, EWSR1, GATAD2A, RAI1, SRSF11, FOXQ1, APLF, PPP2R5A, KRT15, KAT5, TESC, APC, AXIN1, ARRB2, RBM41, HNRNPK, EGFR, YWHAZ, RBBP7

Set: Pi Gene list
